homeobox
Homo sapiens, Harmonizome dataset GeneRIF Biological Term Annotations

Set type: biological term
Association: gene-biological term associations from literature-supported statements describing functions of genes
Measurement: association by literature curation

Genes (102):
MIR301A, ISX, IKBKB, HOXA@, MIR200B, HOXC10, HOXA13, TSHZ1, VSX1, DLX5, PHOX2B, POU5F1, PDX1, TP53, EVX1, BCL11B, MEIS2, CCND1, LHX6, POU5F1B, EDNRA, ZEB1, ZEB2, CFTR, TNF,
CD44, CSF1, PITX1, FGFR3, MSX1, PITX2, GPA33, RNF20, LBX1, UTRN, VENTX, PBX2, TGIF1, SHH, SHOX2, HHEX, NUP98, HOXA7, PASK, TLX3, HOXA10, VSX2, OTP, PRRX2, NOBOX,
RET, PBX1, MIR30B, VEGFA, KDM6A, PRRX1, KDM6B, ARX, MIR31, MEIS1, PCBD1, PAX6, TGFB2, MEOX2, HOXB4, OTX1, PROX1, HOXB9, TPH2, HMBOX1, SHOX, RELA, CDKAL1, NKX2-5, CDKN2A,
HOXA1, SOX2, ALDH1A3, SIRT2, DLX4, SNAI1, MOK, HOXB3, EN1, OTX2, IRX1, NKX3-1, NANOG, CRX, KLF9, HLX, CDX2, FSHB, CUX1, KMT2A, HOXD3, MSX2, HOXA9, HOXA5, HOXB7,
EMX2, ISL1
